Organism: Caenorhabditis elegans
Source: Gene Ontology annotations
Aspect: biological process
Evidence codes: IGI genetic interaction

Genes annotated directly (3):
- apx-1 (Anterior pharynx in excess protein 1;Delta-like protein;EGF-like domain-containing protein): involved in, IGI with dsl-1, lag-2 PMID:14960273; IGI with dsl-1, lag-2, WB:WBGene00003004 PMID:14960273; IGI with let-60 PMID:14960273; IGI with WB:WBGene00003004 PMID:14960273
- mdt-29 (Mediator of RNA polymerase II transcription subunit 29): involved in, IGI with lin-12 PMID:15020414
- sel-7 (Putative transcription factor sel-7): involved in, IGI with lin-12 PMID:15020414

GO term: lateral inhibition
Signaling between cells of equivalent developmental potential that results in these cells adopting different developmental fates. An example is the suppression by cells with a particular fate of the adoption of the same fate by surrounding cells.
Identifier: GO:0046331
Parent terms: is a cell-cell signaling involved in cell fate commitment
